# positive regulation of female gonad development

Organism: Gallus gallus
Source: Gene Ontology annotations
Aspect: biological process
Evidence codes: IDA direct assay

Any process that activates or increases the frequency, rate or extent of female gonad development.

Genes annotated directly (1):
- LEP (leptin): involved in, IDA PMID:16303278

Further genes annotated to more specific terms (2):
- BMP4 (bone morphogenetic protein 4)
- BMP7 (bone morphogenetic protein 7)

Identifier: GO:2000196
Synonyms: positive regulation of ovarian development; positive regulation of ovary development
Parent terms: is a positive regulation of gonad development; is a regulation of female gonad development
Regulates: positively regulates female gonad development
Child terms with annotated genes: positive regulation of progesterone secretion (3)
